abnormal hair follicle peg morphology
Mus musculus, Mouse Genome Informatics, Mammalian Phenotype annotations of single-gene genotypes

any structural anomaly of the solid column of keratinocytes growing into the dermis during embryonic hair follicle development; the concave proximal end starts to encase the dermal condensate, the future dermal papilla

Identifier: MP:0030583
Synonyms: abnormal hair peg morphology
Parent terms: is a abnormal hair follicle development

Genes whose perturbation gives this phenotype (1):
- Ppard (peroxisome proliferator activator receptor delta): Ppard<tm1Wwah>/Ppard<tm1Wwah> PMID:15713628
